nemonapride
Rattus norvegicus, DrugCentral

Targets (4):
- Adra1a (adrenoceptor alpha 1A): pIC50 6.27; gpcr
- Drd2 (dopamine receptor D2): pKi 9.8; gpcr
- Drd3 (dopamine receptor D3): pKi 9.8; gpcr
- Htr2a (5-hydroxytryptamine receptor 2A): pIC50 7.31; gpcr
